Set: OVARY (BULK TISSUE)
Species: Homo sapiens
Database: Enrichr library ARCHS4 Tissues
Set type: genes most highly and specifically expressed in a cell line or tissue across uniformly processed public RNA-seq samples
Resource: http://amp.pharm.mssm.edu/archs4

Genes (2315):
ROR2, CNN3P1, FAM120C, MATCAP1, NRG2, CDC25A, TAF4B, EBF4, TSPYL6, DAAM2, GDPD4, LRP4, H3C6, FAM187B2P, ACER2, ZAR1L, TPTE2, GXYLT2, KIF25, DTX4, PLEKHH2, OR7E126P, SYT14P1, MPC1L, OR7E7P,
CKMT2, SORBS1, FREM1, FGF9, PTPRS, L3MBTL3, CACNA2D3, TTLL1, DRC1, FDXR, ARHGEF37, RHBDL3, RTL4, ARHGAP28, OR7E28P, POGLUT2P1, CFAP65, LCA5, MAPK6P3, COL4A4, MEIS2, EPB41L5, IGFBP1, OR7E128P, EPHX3,
NRXN2, CBLN1, CFAP99, SOX18, ANO4, MTSS2, PIWIL2, UBAP2, CCDC33, FLRT1, OR52V1P, SERTM1, CT62, CFI, SVOPL, HPSE2, TMEM200B, EIF5P1, TMEM247, NUP214, KCTD7, RNF17, DNAH8, IGFN1, MNMIP1,
STARD9, LGI2, KPNA7, GTSF1, GABRE, UBE2Q2P6, TPTE2P6, MTCYBP32, PRAC2, HBG1, HORMAD2, VN1R87P, IGSF9B, GLUD1P6, WFDC2, BTRC, PACSIN3, H3P4, ELK2AP, FXYD6, MTRNR2L8, KLK13, MEF2D, KAT14, HOXA7,
OCRL, SLC25A27, MLNR, GMPR, ERAS, MYCL, ETDB, TENM3, TPTE2P2, FGFRL1, MYL9, RET, SOST, STXBP5L, ZNF648, PCDHGC4, HYAL2, CTAG2, GPRASP2, SPRR2F, CEP131, GPRC5C, MST1R, QRFPR, PPP1R13B,
HTR6, BNC2, ZNF833P, GFY, GAS1, KRT7, RAD51AP1P1, LINGO1, UGT3A2, DLL4, SYNGR4, DAB2IP, C7, ANGPTL7, AOC3, H2BC7, AGTR2, NDUFAF4P1, CCDC172, ZNF423, WDFY3, SUFU, LRRC17, ADGRL2, MDK,
ITGB1P1, OR7E14P, DYNC2H1, ENPP7P14, TUBA3D, TPT1P5, SYT10, FMNL2, LRRC71, PCP4L1, RHOXF1P1, RPL12P20, ANKRD31, SYCE3, SGCD, MPP3, WFIKKN2, RTL1, PCDHGB9P, PLA2G5, MATCAP2, DDX4, CSH2, LRRC37A12P, ANGPTL1,
MVB12B, MYO1H, FNDC5, CTNNAL1, SPTBN2, KCNIP1, FAM25G, PHKA1, SLC7A8, ESR1, BCL6B, RSPO1, CSNK1A1P1, SH3PXD2B, PMPCAP1, NPR1, FGD5, NUTM2D, DCAF12L1, TPTE2P3, KIF28P, GNL2P1, MYCN, TEX13D, SLC38A3,
DLX5, SPHKAP, KIF12, RBM11, RMI2, VCX3B, SEPTIN14P19, NXF2B, ZBBX, P3H2, HSD3B2, COL6A6, ZDHHC9, TDRD1, KDM6B, FKBP1AP2, SMTN, KLHDC8B, ASTN1, IGF1R, MOV10L1, PRIMA1, KLF11, PTPRU, TEX14,
ELOVL2, ARHGEF11, PPP1R26, SF3A3P1, CCL14, GAS6, COL4A5, ULK4, DPPA3, TP53TG3B, SLC9C2, TEX21P, PRKAR1AP1, NKX6-3, DAZL, HOXC9, COL4A2, METTL24, IRS4, POSTN, ZNF717, SUSD4, PARGP1, MTUS1, BRWD3,
CAMK1G, KDM4D, ITGB3, GREB1, ZNF337, DNAH6, H1-3, LRCOL1, CFAP47, SNX18P10, PHACTR2P1, ZNF311, KIF7, ENPP7P2, FAM90A2P, HMGN2P40, EFHD1, TEX11, FAM86HP, TJP3, RCC2P6, SNX18P9, PPP1R8P1, PDE8B, DSCR8,
PKP4, MYO5B, LGR6, TRAM2, PTCHD3P3, TP53TG3C, TMED11P, NUTM1, WNT5A, GFRA1, ZNF236, ATP7B, TDRD15, FLRT3, H1-6, TNNI3, ATE1OSP, OR2A42, CCDC181, SDK1, DIP2C, SIPA1L2, DLG3, RAPGEF3, ENPP7P9,
PLXNB1, GPR156, ERRFI1, GATM, MAGEC3, DDX43, NPIPB6, DHH, DDX3P1, SENP1, KRTAP21-1, GOLM1, TRIM17, NTF4, RTN4RL1, SLC34A1, DACT2, NDN, VRTN, ARHGAP23, PYY2, DBIL5P, OR2D3, CCDC192, ZGLP1,
CBLN4, VCX3A, TULP3, GTF2A1L, PRPH, MTRNR2L10, KLF5, H4C6, GPR78, IRF6, PCGF2, CEP192, BRPF3, OTP, BBS9, H3P38, DCDC2C, SFRP4, NDRG2, EGFLAM, NCBP2L, DMRTC2, SYN2, GCOM1, EVC2,
SPATA31D5P, ADAMTS19, ZNF732, PTP4A1P6, PAGE2, CLDN34, PLXNA4, H1-1, ERBB4, ZNF704, UBXN10, HABP2, SPINK13, CDH5, FTCD, NPTX2, LRCH2, AMHR2, EPB41L1, SRRM1P3, TEX12, HNRNPA1P14, CYP39A1, BMP4, RNF214,
PTCH2, GPIHBP1, FRMD6, PSMA8, RFLNA, SLC25A31, CGNL1, PATL1, CCDC178, MKRN5P, LETM1P2, APCDD1, ANO2, CHST15, PARP16, SH2D4B, TLX2, FBXW11P1, FAR2P4, PCDHGB4, SPANXB1, KNDC1, TRPC5OS, FREM2, MAGEC1,
HYDIN, CDON, SOX17, INTS4P2, CCDC162P, CGN, PER3, PEAR1, TRIM50, MEIOB, COL6A4P1, CFAP57, ZNF709, AGFG2, THSD7B, ADH1C, SNX18P23, H4C8, KIF27, CHEK2P2, BMS1P12, DCST1, MDN1, OGN, EEF1E1-BLOC1S5,
ADAM23, PXDN, CGB7, CDH23, BRD1, AIF1L, PDZRN4, GTF2IP12, GJA6P, ZDHHC1, SNX18P26, OR2A9P, AVEN, CCL26, SRSF12, SORCS3, ZNF676, CIMIP2B, CCDC144NL, TCF21, PRAME, FAT4, EP400, LRP6, FRG2KP,
ZNF560, MAJIN, FAT1, NEURL1B, RIMS4, PCDH19, KASH5, LAMA2, YWHAEP7, RLIMP1, ZNF214, PLEKHG1, GIP, TRO, NUP210P3, SLC25A36P1, PODN, RAMP2, NR3C2, CDH16, PKDCC, PSMD10P1, ACSM1, LDLRAD3, DCAF12L2,
KIF20A, PHB1P12, LHX4, CLDN3, TXNRD3, FBN2, FGFR2, RPL19P14, YAP1, HOXA1, DLG2, TEX19, WHR1B, RNF113B, CDK20, PTH1R, HIGD1AP9, ENKD1, WNT2B, PCDHGA2, RPL37A, RAD51AP2, ESR2, PTGFRN, ST6GALNAC1,
SASH1, RIBC1, SP8, RYR1, RECQL4, KIF24, H4C2, HTRA3, GATA6, SUSD5, MUC16, H2BC4, FBXL22, RAB11FIP1P1, MRPL35P2, ITGA6, TTC12, LMOD1, FXYD6-FXYD2, NKD2, NCOR1P1, HMCN1, OLFML3, ZNF300P1, FAM186B,
PCDHB18P, TWIST1, BMS1P22, MAP7D2, TMEM98, CHRNA3, NR2F2, SCML2, TBKBP1, KLK3, GSC, ZNF597, TENT5D, OOEP, MTND5P6, SNX18P8, ESRP1, CPXM2, BMPR1AP1, NR1H4, DMRT1, TAS1R1, PCGF3, TICRR, KCNN3,
RIBC2, HERC2P4, KCND1, MOCS1, ATP2A1, ZNF182, PRSS50, CMYA5, BANF1P1, CLCN5, KCNN2, CALB2, RGPD2, ADAMTS9, FAM90A26, PRR12, RIMKLBP1, PTPRT, TNS2, TBPL2, ACTG2, CHRM3, H2BC13, CUL7, CSPG4,
PALB2, BRD7P4, COL21A1, MIPEP, ZNF782, LAD1, ACVR1B, PRUNE2, DQX1, HRNR, SERINC4, PPP1R2C, ATP4A, IGSF11, DCHS1, COL22A1, RAB3IL1, WT1, ZNF112, HUWE1, NBPF4, NEURL4, DPY19L2P3, RBPMS, CERS1,
GBX2, LAMC1, DIRAS3, SH2D4A, UBE2L2, H2BC10, SUGT1P2, COL6A1, ADAD2, SOHLH2, DPYS, NACAD, FUT4, OR2B2, FAM133A, MSH4, COL17A1, AKAP17BP, BAIAP2L1, LYPD1, NUTM2E, HIC1, DNAJC5G, PROK1, GPRC5B,
TLE6, ZNF229, ZXDC, SP7, HOXB5, REEP1, RPL12P24, BMS1P21, PPL, CIMAP3, ZNF318, ZNF680P1, MCC, WDR27, NLRP7, ASIP, ZFP28, SLC16A9, BRCC3P1, FOLR2, IGF2, ADAMTS1, GARIN5A, TDRKH, PRSS35,
QSER1, ISLR, GDPD2, GREB1L, COL1A1, CDH2, LRRC4, PHB1P6, TCF15, PDE1C, MST1L, CHODL, ECEL1, KDM1A, HMGB1P7, THSD1, HNF1B, PRKAR2B, ADAMTS17, ZCWPW1, FGFR3, ZP2, OBP2A, ZNF727, MARK3P1,
MST1, GPAA1P1, SYCP2, ZNF705EP, TGFBR3, CYP26A1, BEND7, ADAMTSL1, TGM7, FBP2, SUSD2, DUSP9, RSL24D1P8, C2CD2, IGSF5, FBXL7, ZNF460, PCDHGA3, F7, ECSCR, TSNAXIP1, DNAH10, H2BC9, ZNF208, GAL3ST2,
MTCO1P54, CLIP3, SCAF4, IFT140, WHRN, MTRNR2L1, DNM1P51, KLHDC8A, DMRT3, BGN, AK8, TAFA5, DCLK3, SIGLEC16, H1-12P, DDIT4L, CNTFR, GUSBP6, TCP11, DNAH5, RCC2P4, HOXB6, CYP19A1, TENM1, ENO4,
TRABD2B, COX8C, NFRKB, SEMA6D, PWWP3B, FBXO47, WIZP1, RHCE, PLCB3, HOXB4, CACNA1H, H2BC18, DPF3, KRT19, ZNF652P1, SDC2, IFT122, ADAM21, PINK1, SHROOM4, FHIP1A, PLVAP, BAIAP3, HIC2, CFAP70,
GBA3, NYX, AFF1, HOXA2, OVGP1, BNC1, CCDC8, C1QTNF9B, OR3A2, GLIS2, STAG3, FBLN5, STK11IP, TXLNG, TMEM88, CLPB, NLGN4X, PYY, HMGN2P38, PODXL, PGR, PYGO1, FOXO6, ADCY5, MUCL3,
L1TD1, UBXN8, NOTUM, GRM8, PTPN21, SMC1B, ASIC3, HOXD1, EYA2, PTPDC1, TCEA3, FBLN2, TUBA4B, TDRD10, KCNK15, GALNT17, SLC25A39P1, MRC1, EFEMP1, ACAN, SULF1, BRD7P2, CYP4F30P, CNTNAP4, RAI1,
BTBD3, ZNF391, NR6A1, LHCGR, H2BC12, PLEKHA7, KRT8P15, CFAP91, MORC1, MSLN, B4GALNT3, CLDN20, BCL9, AMER1, ZNF285CP, MC1R, PCDHGA7, MSANTD2, TSSK1B, TRIM32, RNF212B, LDHAL6A, ZAN, RNASE1, C1QTNF3-AMACR,
IGFBP6, NXF5, MATN2, NPNT, SLC9A5, FAM86KP, ANTXR1, SPINK5, PCDHGB7, H4C4, VIPR2, THSD4, HSPD1P11, LMLN, OR3A3, NUTM2HP, POMGNT2, DPPA2P4, PIANP, ZNF541, ZNF473, WNK3, OR1R1, MRPS6P2, PCDHGB5,
NID2, CDKL2, RBM22P4, RAB40AL, SYT2, PPM1E, GLIS3, ANKRD62P1, VN1R85P, ADGRL3, WASF3, ADAMTS7, TUBBP5, AXIN2, HOXA3, CCDC150P1, CDH11, SLC6A21P, TAF1, HCN4, ZKSCAN2, DCAF4L2, BTNL10P, CAMSAP1, VANGL2,
ENPEP, WASF1, ARHGEF5, LINC00328-2P, HBA2, SEL1L2, KRT16P3, FOXC1, ALX4, SP5, MERTK, NPHS2, ADGRA2, UGT2B7, MSH5-SAPCD1, MYOM1, THRA, EMILIN3, LEFTY1, NEFH, FSIP1, HOXC4, RPL23AP32, ETV4, SPAG6,
ABT1P1, UBE2U, GPR50, ZNF98, BMF, DKKL1, NANOS2, TRANK1, FAM86LP, RBBP8P1, DDX53, ZFPM2, PTCH1, GTF2IP14, PDCD2L, DUSP16, OR3D1P, UBE2CP2, MRPL35P3, ABCA4, RFX6, ALPG, DEPTOR, TTC29, KRT18P31,
IGHV3-38, PRSS48, UNC119B, TSPYL5, ZNF503, ALPK3, ADAMTS3, SLC6A5, PNMA5, TKTL1, ATP6V0A4, CYP26C1, GARNL3, HOXB7, CLSTN3, OTUD4P1, SRCAP, PENK, NANOGP8, CDK2AP2P2, PDE2A, CAPN3, HMGB1P23, NUP210L, ADAD1,
HHAT, GMNC, CLXN, CGB5, KLRG2, SUV39H1, CNNM3, COL9A3, TMEM132C, HOXA5, TDRD12, RPL7AP10, DPPA5, OR52B5P, JAM3, NRBP2, TP53TG3E, KIAA1217, KCTD9P5, GAL3ST1, CDK2AP2P1, FCF1P1, OR5E1P, ENPP7P10, ASXL3,
ISM2, ZNF135, PAX8, NLRP9, LAMA3, PDE3A, RELN, GOLGA2P7, ROPN1L, OIT3, TDH, CACHD1, SYCE1, MID2, IGFBP2, LRFN5, H2AC10P, MED12, NDUFB4P3, MAPRE2, ADAM22, TAS2R62P, CRACDL, IGLON5, PCBP2P1,
IRX4, SEMA6C, ZSCAN23, DOCK1, UGT3A1, GRIK5, CCNO, PCDHGB1, EPHX1, MARCHF10, VPS37D, PCOLCE2, CRISPLD1, SUPT20HL2, CYP11A1, MTUS2, TEF, ETNK2, RSU1P3, SHISA6, RPS2P44, DCAF4L1, CLDN1, SLC28A3, ZNF444P1,
OCA2, ZNF559-ZNF177, LTBP1, ST3GAL4, SPATA18, MOXD2P, ZNF705A, WWC2, KDM1B, KCNA2, CGREF1, GABRP, NLRP14, ZBTB7C, KDR, NUTM2B, CSPG4P11, SAXO2, KDM5C, FAM162B, LEFTY2, TRPM5, SMAD1, DLK1, IL22RA1,
EMX2, DRC10, PITPNM3, ALDH1A2, TCF24, GPHA2, SOSTDC1, GAB4, SOX30, DEFB108B, SPRR2D, PHB1P9, AMOTL2, NRK, PAX9, MARK1, COCH, INTS4P1, CTRB2, MST1P2, ERVFRD-1, BMS1P3, PAX2, CIB2, KCNE2,
YLPM1, CDIPTOSP, PLAAT1, GASK1A, WNT9A, SERTM2, TSPAN9, SUGCT, GNAT2, CLTCL1, DCP1B, PLSCR4, SLC41A1, WSCD1, CYP4F24P, BEND4, RASIP1, KCNJ8, BRPF1, OR6E1P, CD164L2, GJA1P1, WDR72, CCNB3, PALD1,
H3-7, PCDHGB2, FOXN4, RNF212, ANKRD52, STOX1, FANK1, ZDHHC19, PTPRF, FGF10, LINC01347, CYP26B1, AFF2, MEIKIN, BTG4, LAMA5, PTPRG, GABRR1, REM1, CAP2P1, ZIM2, PPP1R14C, CYP51A1P3, CDR1, CHST1,
NANOGP5, MEX3A, RAB11FIP5, MTCL2, YY2, TCL1A, MBOAT1, MYLK, HORMAD1, DNAH3, DGAT2L6, USP30, CNGA4, PTPRQ, TATDN2P1, IL20RA, TBX3, CXCL12, MAST2, PDZK1P1, ZDHHC8BP, NLRP4, MT-TP, PHC1P1, ERCC2,
CALML3, NKX6-2, RCC2P7, MTCO1P1, PPP4R4, MFAP4, STK31, PPP1R2P6, ASAP2, TCHH, SYTL4, RNF180, PLXNA2, MSX2, RASL12, CCDC121, H2BC14, NEFHP1, RLN3, TENM4, HTR1E, C1QTNF7, ZNF34, LRRC55, NPM1P43,
SLC27A6, DRC11, PDZD2, HOXB1, DNM1P34, TRIP10, OR8G5, PCLO, ARHGAP42, SLC26A10P, DLX4, TMEM139, ZNF730, SNAI1P1, CABYR, COL25A1, PTPRM, CCDC117, COL4A6, HOXD4, EFS, NGF, TYRO3, PEG10, SYNGAP1,
EVC, MGARP, RGL3, IGFL1P1, KCNQ4, BMP2KL, DCLK2, H2BP1, TNXB, DONSON, NPHP4, DSCAML1, CKS1BP7, RNF169, BASP1P1, PCDHGA9, RPL23AP36, FGD1, PASD1, INHA, LRRTM1, TANC2, COX5BP3, ENPP7P5, AFAP1L1,
AKAP14, EDNRA, CPSF4L, VWF, MYOZ1, CFAP53, STRA8, THSD7A, CFAP61, TDRD7, TFAP2C, SNED1, ODAD4, NRG3, RYR2, RPS3P2, ZNF502, COBL, MED28P7, FLT4, GYG2, RAF1P1, SMG6, LYVE1, ESRRAP1,
HOXB9, TTLL6, TRRAP, BRDT, TRIM60, RPRM, GTF2IP13, KARS1P1, BNIP3P30, SESTD1, FKBP4P1, TSPAN18, LRRC46, KLHL11, ITPR3, STON1-GTF2A1L, LAMA1, PPP1R14A, BCORL1, FOXR1, LONRF2, SLC7A3, KRT17P7, GPC3, SMO,
HOXD8, LGR5, AWAT1, ADAMTS20, PABPC5, OGDHL, CCDC3, CNTN4, KRT8P13, CUX2, PRR15, CDH24, UNC5B, ZNF275, GFOD3P, ALKAL2, MEIOSIN, DTNB, VCX, PDCL2, CFAP206, ZNRF2P2, PRDM9, ZNF729, OOSP1,
WNT11, TRIM71, BTBD18, KHDC3L, MAPK15, KIF26B, STAB2, ADRA2C, KIT, HMGN2P20, HOXC10, OR52B6, GNA14, SOX15, USH1G, GAREM1, HYDIN2, DSP, KHDC1L, PRICKLE1, POU5F1, CNTNAP3P2, MTND1P36, RAB40A, ELOVL3,
GTF2IP5, CCM2L, UCMA, WEE2, SEMA4G, TJP1, TEAD3, RSPO3, ARHGEF28, FAM25BP, H2AC8, ESRRAP2, LRRC37A11P, CAND2, WDR38, CSMD1, LEMD1, LRRC37A9P, DNAH9, FMN2, CALR3, LAGE3P1, CPAP, AKIRIN1P2, KANK4,
RASGRF2, AQP2, TPM3P1, AEBP1, ACSM3, VENTXP6, DDX18P5, SCGB1D2, OR1K1, KCNJ12, ROBO4, OR2A1, HMX3, IRAG1, H2BC16P, GTF2IP23, KCNH2, PDPN, IL1RAPL2, SAPCD1, TBX20, DIO3, CCL21, OR10A4, GLI2,
NKX2-4, ENTREP1, ZNF705D, H2AC20, CHST3, GLUD2, IGHE, OR8T1P, CSDC2, TUBB8P7, MAGEB2, TP73, DEFB124, KNOP1P2, OSR2, PALM3, CCDC110, DES, POLR1E, MTCO1P28, F8, DNAI1, KRT17P5, TLN2, PHF24,
BAG3, LAMB2, ARHGAP44, SEMA3F, MXRA5, WDR87, SEPTIN7P1, WIPF3, EPB41L4A, PFN1P2, DENND2B, IGSF10, SLC6A10P, COL4A1, GLI1, AMIGO1, CYP4X1, PI15, STRA6, GSTM4, SPRY4, VIT, LIFR, PTPN5, DDX11L16,
ZNF57, GLIS1, PKHD1L1, RNF32, DIP2C-AS1, MDC1, UBE2Q2P16, WDR82P1, ANKRD18EP, PRSS33, AWAT2, UTF1, CYP2T1P, SCAND3, PARD3B, SLC4A9, EML5, MNX1, SPOCK3, MTCO1P31, COL3A1, H4C5, GRIFIN, BMS1P8, DEFB122,
KRT18P55, SCARA5, ASS1, MPP2, DPEP3, ZNF416, H2BC11, H3-4, KIF26A, SLCO2A1, PXDNL, PCDH18, TP53TG3F, BARHL2, PNMA8A, MAGEB3, DNAAF11, PCDHB15, LHB, BAHD1, JMY, FOXB2, TMEM61, ZNF185, SGCZ,
CRACD, FLG, ABCG4, LHX6, HOXD3, COL15A1, INCENP, TMC1, ATP11C, RGS22, EFCAB14P1, PTF1A, VWA1, LRRC23, CROCC2, SOHLH1, COL12A1, KRT16P1, SPINK7, NBPF5P, ESAM, ZNF608, ITGA9, GSTM5, WNT6,
PAQR9, ARSL, DLG5, TDRD6, CCDC74A, CTSF, NUS1P1, SLC2A14, ZBTB46, UHRF2P1, RASL11B, GFRA3, SLC25A3P1, ATRNL1, H2AC21, MTND1P11, AZIN2, PLD2, QRSL1P3, H2BP2, CDC42EP4, SERPINA5, ARHGEF25, IQCH, TTLL4,
DPPA2, CYP4F23P, RPA4, ABCA3, NALF2, H3C1, CPZ, OR51B5, COL4A3, HLF, KDM3B, JUP, EMX1, RBM46, VWFP1, H2AC16, CICP20, RIPK4, TMCC2, HERC5, GPR39, AQP3, USP51, OR4F3, MAT1A,
LRGUK, TSHZ3, UNC5C, TLE1, GPR79P, SPDYE6, EPS8L1, ASPG, SMOC2, PRSS44P, H2AC14, IQUB, CRISP3, RARB, ALMS1P1, KRT8P44, GRM2, GRIN2A, MYO18B, FILIP1, LRIG3, KCNV2, ACSM5P1, CDYL2, GATA4,
FKBP10, SPDYC, DLX3, CILP, SEPTIN8, ANKRD20A17P, OR7E22P, ADGRF5P2, PRTG, SYNM, TMEM51, ZNF775, MTOR, FRAS1, EIF4BP5, SEC16B, RSPH1, FAM228A, COL14A1, SLC25A24P1, GRHL3, AMOT, DUSP15, DEFB109D, TET1,
CAMSAP3, ZNF723, RARRES2, CDH3, USP31, FBN3, NDP, HOXA6, TENT5B, FAM184A, KLF7P1, NOC2LP2, TUBA3E, TDRD5, PFN1P6, FOLR1, NYNRIN, FOXO1, GAB2, SMIM2, MND1, SNX18P12, MESTP1, A4GALT, CNRIP1,
PUDP, DNALI1, GABRQ, TRIM75, ADGRB3, ZNF572, KCNT2, DEUP1, NPFF, KLHL14, ARHGAP20, KLHL15, EPHB4, ANKRD66, H3C12, LAS1L, RBPMS2, CCDC169-SOHLH2, MTND5P33, NPIPB9, SMIM10L2A, USP32P3, TSPYL2, ARHGAP32, COL11A1,
ANKS6, TCERG1L, H2BC12L, PABPC4L, RBMXL3, CYP2S1, HMGN2P35, EFNB3, CCDC87, FIGLA, DRC7, AQP1, ZPBP, ODAD1, XRCC1, INCA1, VEGFC, RBMXL2, ZNF767P, PAGE5, CICP6, ACSM4, A2M, NRAP, HBG2,
UPK3B, NRSN2, TEAD4, LDB1, HSPB6, BFSP1, RAPH1, CACFD1, PKD1L3, ANKRD26P3, PSORS1C2, PAGE4, DOK4, OR51K1P, NEK11, KRT18P57, CPEB1, SNX18P2, SPATA22, MMP15, WNT8A, SLC7A4, ACMSD, LRP2, PROSER2,
LHX8, SULT4A1, SOBP, CYP17A1, COL6A4P2, MYRF, IQCF1, CAPN5, AKAP3, CFAP144, RPEP3, ST6GALNAC3, ODAD3, SNX18P4, HSD11B2, ZNF521, FMOD, PTPRD, ARID4A, MEI4, SPMIP9, PLA2G2A, CCDC74B, VSX2, SUSD3,
AXDND1, PLAAT5, ZBTB39, CDK15, RTTN, SHB, REEP6, KDM4E, GUCY1A2, OR2W6P, KNOP1P5, PHKA2, NGEF, SSX2, CNGB3, TH, LYPD6, CBX2, HNRNPMP1, RBM24, ADCYAP1R1, ATXN3L, TUB, COL5A1, DPEP1,
CABLES2, ARHGAP10, TEAD2, RUSC1, SIGLEC11, LTBP2, CDC45, CCDC171, PIEZO2, MYH15, REC114, WDR47, TFCP2L1, VDAC1P13, ATG9B, MMP11, GOLGA8M, PON3, SAP130, NUDT11, CPLX3, TATDN2P3, ELOA3P, CASKIN2, SLC4A11,
PRDM6, SHROOM2, HEPH, DYSF, H3C7, ART5, HMGN2P15, SULF2, MTND4P34, PAIP2B, DCDC2, ZNF80, SMAD6, FAM182B, ARHGAP39, TMEM86A, TRIM26BP, FKBP6, KRT13, HNRNPA1P45, JAG2, DPPA3P2, FBLN1, ADAMTS12, SLC43A1,
SLC29A3, CHRDL2, GARIN6, PAGE2B, HASPIN, ZNF607, CLCP1, AKAP12, CPN1, ATP6V1B1, CCDC179, HOXB8, HSPG2, ABL1, IGFBP5, TREHP1, CSH1, STX18, WNK2, PRKD1, EPB41L2, ZP3RP, RNF2P1, TPBGL, H4C10P,
ACTL8, SSTR3, PCDHB12, ADGRD1, FZD10, OR5BK1P, PRRX2, OR52H2P, MGAM, STPG2, LRRN4, MAEL, CACNA1G, SCEL, HDGFL1, ADRB3, PIWIL4, ACR, PNLDC1, VWA3B, NECAB3, FMNL3, RPS6P8, CACNA2D2, GSTM1,
OR6A2, MDFI, RTL9, LDHAL6FP, SLC4A3, SALL1, ENPP7P4, NANOGP2, TANC1, ZNF618, SAMD11, RAPGEF5, OR2B8, TMEM26, SEMA6A, PFN1P3, CCNJL, PHB1P5, CGB3, GOLGA2P2Y, ANKS1A, NEUROG1, CDX1, NXF3, OBSL1,
POTEB3, HOMER2P1, TRIL, CELSR2, NANOGP1, H3C3, EVX1, HBE1, CNOT3, PADI6, GSTA1, PROX1, IRF5P1, DCDC2B, ETV5, B4GALNT4, MTCO1P8, ALDH3A1, JPH4, NMU, NUS1P2, TRPC1, KLK6, DEFB109B, TXNL4B,
RASD1, SYCP2L, ZNF534, CLTRN, PPARG, PFN1P10, DMD, UMODL1, PLBD1, OR7E2P, BOC, NSG1, H3C2, DCST2, ANGPTL5, EPHA6, TCL1B, HSF2BP, PHOX2A, ENPP7P3, HEY2, ADAM33, B3GALT5, ANKRD2, BAHCC1,
PCDHGA4, AQP11, PTPRB, YY1P1, EXOC3L1, FOXL2, BLOC1S5-TXNDC5, RFPL1, CST6, ACE2, LY6K, CYP2G1P, SMTNL2, HSPA12B, ALPL, MTHFD1P1, OR2L1P, DNAH11, CAPN13, ZNF132, SPECC1, TRPC5, OR2D2, RPL13P6, SPEF1,
MUC3A, TM4SF18, ZMYND12, GSTA3, KRT16P2, CYP7B1, AOX1, COL6A2, PAPOLB, ARF1P2, OR7E46P, MMP2, HAS1, EYA4, HDAC1P2, TEKT5, RAD21L1, KIZ, KRT18P60, GLI3, ZSWIM5, CLSTN2, PGBD4P3, PEG3, TUBA3C,
LIN28B, DNAH12, CTAGE3P, MIER3, HOXC6, GJA4, PTHLH, ZAR1, M1AP, PCDH1, PDZRN3, ZCCHC12, ADAMTS5, TMEM63B, MAOB, PCDHGB3, HMGN2P36, DDI1, OFD1P17, LRP5, STK36, SERHL2, MYBL2, LAMB1, CYTH3,
TEAD1, GPR101, USP17L2, LRRC32, PDGFRA, FBXL21P, TXLNB, KCNG3, CFAP58, ZNF418, MYOCD, ELAVL2, PLEKHG4B, PRPF40B, PDGFRB, TOPAZ1, HTR1DP1, MAL2, ITGB4, KRT18P12, JCAD, HOXC5, PRDM1, RASL10B, ZMYM3,
CFAP161, LEF1, HSPA12A, METTL21AP1, WDR19, ZNF454, FAM13C, GPR143, TACR1, SLC16A8, FHAD1, ZNF436, BMP6, AFDN, USP6, CFAP46, NCAPH, ARHGEF15, SERPING1, HPD, HNRNPRP1, SPANXN1, CEL, ECM2, ZNF805,
GATA5, CTTNBP2, FAM90A24, IRX3, ZNF177, CTNNA3, H3C11, H2AC13, SPECC1L, TUBB8B, DAPK1, GKAP1, AFAP1L2, HOXB3, DLGAP1, ALMS1, ANKDD1B, CPXM1, SPESP1, GABRG1, IGDCC4, PLEKHG4, OR56B4, KRABD1, HCG9P5,
OR3A1, GLDC, FLNB, NLRP5, FUCA1P1, LARGE2, RSPH4A, H1-4, GUCY2C, PIWIL1, ARHGEF33, APLNR, ALLC, TP53TG3, CCDC73, ID1, OR5BT1P, LCN1P1, RHOXF1, CASP12, ZNF510, DCAF8L2, HOXD9, NINL, HAND2,
AURKC, FANCE, KLHDC9, FLNC, CDC42BPB, SH3D19, FEM1AP2, TPM2, MFAP1P1, SNX18P25, TOX3, RGMB, USP17L7, ATN1, BEND5, RUNDC3B, CATSPERT, SLC5A7, TEK, GJA5, PARP4P3, ABCC12, KIRREL1, NXF4, SPATA31C2,
PLA2G4F, EPHA7, BARX1, PGM5, ACKR5, LDB2, CCN2, SGCG, OLFML1, CNTN3, FAM171A2, PSPC1P1, MMP21, MCIDAS, ZNF407, IGFBP4, KLF3P1, EPN3, ASAP3, YPEL4, ZNF853, ADCY4, HOXD10, CRTC3, STK35,
HOXA4, SCN5A, CES5AP1, RBAK-RBAKDN, RPL23AP67, SYCE2, TDRD9, ZNF728, CSPG4P10, CDC42BPA, SKOR1, TKTL2, ZDHHC23, SNCAIP, PRDM11, OR7E47P, DOCK9, FOXE3, SLC7A2, ZNF280C, CAPN6, PKDREJ, YBX2, AMBN, ANKFN1,
ANO1, NPBWR1, FSHR, NKD1, TBX2, COLEC11, RCOR2, NID1, DACT1, PARD3, PRSS12, PDPK2P, CRAMP1, AMBRA1, F2, TEX15, SFTA2, MUC6, CLEC14A, FGF18, RPL13P4, DNAAF3, ACOX2, UPP2, EFCAB13,
FHOD3, KRT17P4, DZIP1L, BAMBI, ANKRD26P1, CYS1, NXF2, SIX5, ZNF280A, VN1R51P, ZFYVE9, PHF13, PCDH12, JPH2, TTC23, GTF3AP2, KBTBD13, FAM53A, SCML2P1, DIAPH2, ZNF239, SLC2A3P1, AKR1E2, NUDT10, CCL27,
CARD10, PHF8, H2AC15, SAMM50P1, GRP, HSD17B6, GPX5, ENPP7P7, TPM3P7, TBX18, NANOS3, PIN1P1, TMEM37, HFM1, KLHL13, MAGEA8, RAI2, PCED1CP, TUBB8, LHX9, OR7E13P, TWIST2, PLCG1, NDUFA5P2, APBB2,
MYZAP, ARHGEF17, IFT172, IGSF3, CCDC146, ZFP2, WFS1, THUMPD3P1, SCMH1, BLID, NDNF, IL17B, TBXT, OR5AH1P, LOXHD1, MAGEA4, USP36, TPTE, NAA11, FAM47C, JADE3, BBOF1, SPAG17, FAM149A, IL11RA,
TRIM6, CHST10, DNMBP, TAS2R3, COL16A1, SFRP2, TP53TG3D, GRB7, ALG3P1, PPRC1, NR5A1, HSPA1L, NEO1, PXT1, CSPG4P5, GABRB2, POLHP1, METTL27, PGPEP1L, CFAP43, TDRP, RHOXF1P3, UNC13B, SRD5A2, IL17RD,
BEND3, DRC4, UACA, SNX25, OFCC1, KCNIP3, PTPN13, CYP2T3P, PCDHB5, ADGRF5, MALRD1, SFRP1, NFATC4, ZNF385B, KLHL4
